GO term: brainstem development
Species: Sus scrofa
Database: Gene Ontology annotations
Description: The progression of the brainstem from its formation to the mature structure. The brainstem is the part of the brain that connects the brain with the spinal cord.
Identifier: GO:0003360
Parent terms: is a animal gross anatomical part developmental process
Aspect: biological process
Evidence codes: IEA electronic annotation

Genes annotated directly (2):
- ATF2 (activating transcription factor 2): involved in, IEA
- PHOX2B (paired like homeobox 2B): involved in, IEA
